Nem1-Spo7 phosphatase complex
Mus musculus, Gene Ontology annotations

A protein serine/threonine phosphatase complex that is involved in nuclear envelope organization, and contains proteins known in budding yeast as Nem1p and Spo7p.

Identifier: GO:0071595
Parent terms: is a protein serine/threonine phosphatase complex; is a membrane protein complex; part of nuclear outer membrane-endoplasmic reticulum membrane network
Aspect: cellular component
Evidence codes: IBA biological aspect of ancestor; IEA electronic annotation; ISO sequence orthology; ISS sequence or structural similarity

Genes annotated directly (2):
- Cnep1r1 (CTD nuclear envelope phosphatase 1 regulatory subunit 1): part of, IEA; ISS; IBA; ISO
- Ctdnep1 (CTD nuclear envelope phosphatase 1): part of, ISS; IEA; ISO
